2510002D24Rik
Mus musculus, miEAA, miRTarBase mature

microRNAs (10):
- mmu-miR-3470b
- mmu-miR-3113-5p
- mmu-miR-323-3p
- mmu-miR-208a-5p
- mmu-miR-3087-3p
- mmu-miR-770-3p
- mmu-miR-3064-5p
- mmu-miR-693-3p
- mmu-miR-692
- mmu-miR-3085-3p
